Organism: Homo sapiens
Source: ChEA3 tissue library, cervix
Content: genes co-expressed with the factor in samples of this tissue

Co-expressed genes (300):
FER1L5, GALNT16, SEPTIN7P2, AC007040.11, ACSM3, RUNDC3A, GBGT1, ZNF761, C2orf92, BMS1P17, RP11-568K15.1, UBE2Q2P2, H3C6, CCDC192, CTD-3088G3.8, MALRD1, PGCKA1, PREX2, ZNF765, ADCY2, RPL23AP87, FGD5, MRPS31P5, UHRF2P1, FAM153CP,
CROCCP3, LRRD1, ZNF383, C12orf60, DNAI4, YIPF4, CTD-2331H12.8, GTF2IP12, FAM153A, ZNF839, VXN, ZNF778, KCNE3, RNF32, SLC25A34, SIAH1, ING5, RAB40B, RP11-226E21.4, RP11-274B21.12, AC008132.13, RHBDL2, PLA2G15, DFFB, CFAP91,
RP11-849H4.2, KIF27, IFT38, PARGP1, BEND7, THAP9, ZNF345, AC005154.7, DLEC1, SLC25A51, PDXDC2P, RSU1P2, CTD-2554C21.2, CA5B, MYB, ELN, ZNF543, ZC3H6, ACYP2, TULP4, SYP, DGCR5, ZNF417, ZNF969P, ANXA2R,
LINC00674, MYOZ3, NUDT7, ZNF782, RPH3AL, BMP4, ATP2C2, SERHL2, RBM4B, ZNF154, HAPSTR1, IQANK1, ITIH5, PDZK1, ZNF519, TMEM231, ZNF552, BCLAF3, PRSS3P2, SHQ1, CHST12, ZNF785, LRRC37A3, GCC2, ADRA1A,
AC243587.1, HMGN2P5, FREM2, LCE3A, GHRL, TPTEP1, SLC71A3P, OR2AT1P, AAMDC, IGKV1-35, ZC3H12B, RP11-502F1.2, SCNN1G, FRG1HP, MED28P8, HMBOX1, RP11-212D3.2, B3GALT1, RP13-644M16.4, RP11-755J8.1, SCIMP, GUSBP2, HERC2P4, VN1R40P, SUGT1,
HOXB13, HMGN2P46, HMGB1P21, CASP8AP2, GTF2IP7, MYOM3, UPK1A, RP11-74M13.6, CHFR, TANGO2, PRSS3P3, IMPA1P1, GTF2H2C, OR2A25, NUDT3, OR1R1, RPS4Y1, RPSAP35, BMS1P4, VN1R34P, ZNF875, SLC34A2, ZNF470, CHMP4A, MTLN,
POLR1HASP, CCDC180, DET1, PGM5P2, GPR63, FAM166AP4, TRBV11-3, OR5G3, OR5H6, MISFA, TAL1, NICN1, OR5B10P, RP11-274B21.13, OR10G2, RP11-179A10.3, RP11-504P24.3, USP17L1, RP11-23J18.1, RP11-506B6.7, BP-2189O9.2, R3HDM2, RP11-350E12.6, EMP2, TXNL4B,
XKR5, LRCH3, RP11-368M16.7, VENTX, CTC-352P4.1, OR5BC1P, RP11-815I9.3, RAD9B, RP11-1267H10.4, TRAJ54, ASRGL1, RP11-113D6.10, ZNF611, AC007237.2, SRP54-AS1, AC000095.12, CD34, GRIN2A, AC171558.2, OR8B8, GOLGA2P11, ARSLP1, DEFA5, BMS1P2, RP11-241I20.4,
SERTAD4BP, PRKAB1, RGPD2, SMIM35, AMZ1, ZNF174, TRAJ37, AC007327.6, RP11-330M2.4, RP11-295P9.13, RP3-449O17.1, PDPK2P, CLSTN2, HMGN2P9, VENTXP7, TAOK1, RP11-143N13.4, CTC-312O10.2, SMIM31, CHST6, OR7E140P, RP11-756A22.7, SLC18A2, RPL21P109, AC087499.9,
OR51C1, RP11-124L9.6, NXF2, MMP24OS, AGAP9, RP11-1305N21.3, AC171558.1, GAN, KRASP1, LASP1NB, FRMPD2, DTWD1, RPL23AP64, LINC00680, RP1-283E3.4, RPS9P1, PLA2G4D, OR8B10P, BPHL, RP11-583F24.7, ZNF550, CEP164P1, PLGLB1, DNM1P46, RP11-701H24.9,
SLC47A1, RP1-37E16.12, BCAS1, RP11-458D21.5, UBE2Q2P1, RP11-810K23.6, RP11-132M7.2, TPRG1, SSTR2, FAM107A, NPIPA8, CYP4A27P, CCDC150P1, ALOX12P2, ANG, CTXND1, AC093642.5, CLCP1, SLC68A1, NUP210P3, IKZF3, USP6NL, PABPC1P4, GUCY1A2, COQ10A,
ADRB3, ZNF19, IYD, ACMSD, LRRC37BP1, RP11-351O2.2, RP11-294C11.1, ZNF529, FAM25BP, FAM25A, SLC30A5, UBE2L2, RP11-6L6.2, CCND2P1, ZNF518A, FAM231D, RP11-241I20.5, KLRA1P, GSTM5, RPS10P14, RP4-710L4.2, CH17-212P11.5, APBA1, RP11-605P22.1, VN1R37P

Transcription factor: ZNF573 (zinc finger protein 573)
